Organism: Homo sapiens
Source: LncTarD

Positively regulated targets (1):
- FUS (FUS DNA/RNA binding protein): Colorectal cancer, cell proliferation(+);cell metastasis(+);cell growth(+); PMID 31557619

Regulator (lncRNA or gene): ITIH4-AS1 (ITIH4 antisense RNA 1)
